HESX1 (HESX homeobox 1)
Homo sapiens, ChEA3 tissue library, muscle

Content: genes co-expressed with the factor in samples of this tissue

Co-expressed genes (300):
PIERCE1, RPL15, RPL19, SUMO2, MEAF6, DRAM2, MESP2, BACC1, AK8, BDH2, HPF1, IFT52, RPS7, RPS17, DUT, NUDT5, UBE2I, GOLGA7, PCNP, RPL11, RPLP0, ADH5, SRI, MED29, RPL18,
ESD, MEN1, PSMD10, MANBAL, SMARCE1, PEF1, EIF3D, RANGRF, TOMM20, SPTSSA, PAXX, VMA22, RPL36A, NT5C3B, ERH, TCEAL9, FBXO17, PMM1, DNAJC8, PRTFDC1, SPG21, RPL10, SPMIP4, RPL7A, TMEM9,
ZNF581, UBE2Q1, BRK1, ANKRD13C-DT, TSPAN6, SELENOF, BTF3, GEMIN8, ARL2BP, APH1A, RPL6, FKBPL, HMGN1, PERP, TMEM254, YTHDF2, VAMP7, TMEM106C, CDIPT, TXNDC12, RPS6, DMKN, CCDC74B, RIBC1, RPL36,
NIPSNAP1, PGRMC1, DVL2, POLDIP3, CLTRN, RPL24, WASF1, AP3S1, DXO, RPL10A, RPL27A, TBPL1, SLC25A5, EIF2AK1, TCTN3, RTRAF, RTN3, PSMB4, ANP32B, LAPTM4A, C17orf58, ARF5, UNC119B, C1orf35, APOBEC3C,
NPC2, RPL7, ERP29, TMEM14C, HDAC1, RAB9A, DPM2, CERS2, TOMM34, HMG20B, SRR, MST1P2, APRT, RPL5, DNAL4, CISD2, RPL39, BTG3, SH3BGRL, OXLD1, GET1, TSNAXIP1, SUMO1, FAM86C2P, CNIH1,
UBE2E1, HMGXB4, OPRL1, TIPRL, ATG4C, MEA1, HAUS1, HCN3, RMI2, RPL29, CSTB, C20orf96, ZNF503, SLC18B1, CFDP1, VPS25, GLMP, LSM2, CBX8, RAB13, RPL26, RTL8A, PNMA6A, IFT27, RPL27,
GMCL1, PHF13, ERGIC3, PRMT6, PRRT1, TMEM198, RPS27A, CDK20, NUDT11, NRSN2, AGBL5, TMEM98, PPP1R8, DEAF1, RPS8, ASIC1, RPS11, ORMDL1, RPL8, SMKR1, PCED1A, CDC23, EIF4EBP1, TMEM128, ANKRA2,
SRP14, PCNA, TCEAL8, SSR2, RPS4X, BBS4, RBBP8, MIEN1, RPL30, SOWAHD, PHGDH, KYAT3, YBEY, POLR2G, NAT14, FKBP1B, SCOC, NSMF, C4orf46, RHBDD2, APEX1, RPL13A, SRP9, RP11-697E2.6, PCGF2,
PITPNA, HEBP1, SDCBP, MOSPD3, DPAGT1, KDELR1, PCSK4, TPGS2, RPP40, CBX3, TXN, EIF3I, SLC25A35, RPL28, IMPDH2, RNF26, TSEN34, SEPTIN8, LRRC75B, WDR54, RPS3A, IFI27L2, ARPC1A, RPL4, RPSA,
EID2, UPF3B, UXT, RFC4, RPL22, RNPEP, KIAA1191, RBMX2, CD72, SF3B2, ETNK2, GPR108, ARF1, SSR4, RBBP7, NMRAL1, SOD1, APEX2, RPL12, ASNSP1, EEF1A1, SNX2, PPIH, MTX1, FAM50A,
LL0XNC01-240C2.1, CHID1, TMBIM6, AKR1A1, PRKCSH, RPL37, KHDRBS1, EEF1G, MORN4, UBE2E2, DLL3, CKS1B, MROH6, CHST14, ST20, PPIL1, GLT8D1, BAD, H3-3A, GNPDA1, EXTL2, RHNO1, HMGB3, RPL23, KCND1,
UNC119, TM9SF4, NME3, DENND10, ATP6AP2, RUSF1, HPS1, SUPT16H, TBCA, ABITRAM, HAUS7, PITPNB, CUTA, NHSL3, CHCHD6, INTS14, THAP10, CETN2, MVB12A, ID2, TP53, RPS24, IQCB1, GBA1LP, RAB11A
